Organism: Xenopus laevis
Source: Alliance of Genome Resources disease annotations
Evidence codes: IEA electronic annotation

Associated genes (2):
- mybpc3.L (myosin binding protein C3 L homeolog): implicated via orthology, IEA based on MYBPC3 (Hsa)
- mybpc3.S (myosin binding protein C3 S homeolog): implicated via orthology, IEA based on MYBPC3 (Hsa)

Disease: hypertrophic cardiomyopathy 4
A familial hypertrophic cardiomyopathy that has material basis in heterozygous, homozygous, or compound heterozygous mutation in the gene encoding cardiac myosin-binding protein C (MYBPC3) on chromosome 11p11.
Identifier: DOID:0110310
Synonyms: CMH4; familial hypertrophic cardiomyopathy 4
Parent terms: is a familial hypertrophic cardiomyopathy
